Pathway: Activation of BH3-only proteins
Species: Rattus norvegicus
Database: Reactome, Enrichment Map gene sets
Identifier: 10184371
Note: members projected from human orthologs

Genes (16):
Bad, Bcl2l11, Bmf, Dynll1, Dynll2, Mapk8, Pmaip1, Ppp3cc, Ppp3r1, Sfn, Ywhab, Ywhae, Ywhag, Ywhah, Ywhaq, Ywhaz
